Organism: Homo sapiens
Source: Enrichr library Elsevier Pathway Collection
Set type: genes taking part in a curated pathway
Resource: http://www.transgene.ru/disease-pathways/

Genes (9):
- CASP1 (caspase 1)
- FOS (Fos proto-oncogene, AP-1 transcription factor subunit)
- IL18 (interleukin 18)
- IL1B (interleukin 1 beta)
- JUN (Jun proto-oncogene, AP-1 transcription factor subunit)
- MAPK1 (mitogen-activated protein kinase 1)
- NLRP3 (NLR family pyrin domain containing 3)
- PYCARD (PYD and CARD domain containing)
- TNF (tumor necrosis factor)

Set: Asbestosis- and Silicosis-Associated Inflammation Provokes Cancer Development
